HSPA5 (Homo sapiens): relations recorded in MSigDB transcription factor motif sets

HSPA5 has its expression controlled by MYOD1; REPIN1; SP1.